# Autosomal dominant polycystic kidney disease type 1 with tuberous sclerosis ORPHA:88924

Organism: Homo sapiens
Source: Enrichr library Orphanet Augmented 2021
Set type: genes associated with a disease
Resource: http://www.orphadata.org/

Genes (100):
ABCA2, AC138969, ACAP3, ADAMTS13, AJM1, ANAPC2, ANO8, AP2A1, ARFGAP1, ARHGAP33, ARVCF, ATN1, ATP13A2, BRF1, BTBD2, CABIN1, CC2D1A, CIC, CICP14, CLCN7, CPSF1, CRAMP1, CROCC, CRTC1, CUL7,
DCTN1, DMPK, DVL1, EVI5L, FHIP2B, FLYWCH1, GIGYF1, GIT1, IFT140, INPP5E, INTS1, KIFC2, KLC2, KMT2B, LENG8, LLGL1, LZTR1, MAN2C1, MAP3K10, MAPK8IP3, MEGF8, MGRN1, MIB2, MINK1, MLLT1,
MTA1, NCOR2, NEURL4, NISCH, NPIPA1, NUMA1, PACS2, PCNX3, PIGQ, PIP5K1C, PKD1, PKD1P1, PKD1P6, PLEC, PPP1R12C, PPP1R16A, PRR12, PRRC2A, PRRC2B, PTOV1, PTPN23, RAB11FIP3, RAI1, REXO1, SBF1,
SCAF1, SCRIB, SEMA6C, SGSM2, SH2B1, SIN3B, SNRNP70, SPPL2B, SYMPK, TAF1C, TAOK2, TMEM259, TMEM94, TNK2, TNRC18, TSC2, TUBGCP6, ULK1, WIZ, ZC3H7B, ZDHHC8, ZMIZ2, ZNF512B, ZNF865, ZSWIM8
